Organism: Xenopus tropicalis
Source: Gene Ontology annotations
Aspect: biological process
Evidence codes: IBA biological aspect of ancestor

Genes annotated directly (2):
- cst7 (cystatin F): involved in, IBA
- rnf10 (ring finger protein 10): involved in, IBA

GO term: positive regulation of myelination
Any process that activates or increases the frequency, rate or extent of the formation of a myelin sheath around nerve axons.
Identifier: GO:0031643
Synonyms: up regulation of myelination; up-regulation of myelination; upregulation of myelination
Parent terms: is a regulation of myelination; is a positive regulation of nervous system process; is a positive regulation of cellular process
Regulates: positively regulates myelination
